nuclear cyclin-dependent protein kinase holoenzyme complex
Homo sapiens, miEAA, miRPathDB GO Cellular component mature

microRNAs (2):
- hsa-miR-4762-5p
- hsa-miR-6765-5p
